Organism: Homo sapiens
Source: Enrichr library DisGeNET
Set type: genes associated with a disease
Resource: https://www.disgenet.org

Genes (99):
MT-TE, ACADL, MEFV, FAS, HADHB, RBCK1, IL12B, GP1BB, LPIN2, IGF2-AS, MYOT, LAMA2, SLC17A5, ADA2, HMGCR, ENO3, P2RX5, AMPD1, EEF1A2, ACAD9, SLCO1B1, TNXB, NLRP3, C4A, ORAI1,
MT-TK, IL23R, CPT2, ANO5, DMD, TWNK, CASQ1, TNFRSF1A, SCN4A, RREB1, IL12A, SLC25A4, HTR3B, ZNF469, CCDC78, FKRP, TBX1, OTULIN, SCN9A, TRPV1, DNA2, HIRA, APRT, KLRC4, NLRP12,
UFD1, NLRC4, APC, CAV3, LPIN1, TRAPPC11, HTR7, LDHA, CPOX, FMR1, CCR1, ARVCF, IGF2, DMPK, UBAC2, JMJD1C, POLG2, COMT, PDGFRA, ERAP1, DOLK, PNPLA2, CTNNB1, RYR1, STAT4,
SEC24C, EIF3K, MLX, MT-TL1, P2RX4, CAVIN1, HMBS, LMNA, UCN, CSF2, IL12A-AS1, TNF, MYH7, GLA, HLA-B, ASIC3, STIM1, MVK, IL10, LBR, HADHA, TLR4, PRDM5, CNBP

Gene list: Myalgia
